Transcription factor: JUND (JunD proto-oncogene, AP-1 transcription factor subunit)
Species: Homo sapiens
Database: ChEA3 tissue library, hematopoietic
Content: genes co-expressed with the factor in samples of this tissue

Co-expressed genes (300):
JUN, PPP1R15A, CSRNP1, FOSB, H1-10, MYO15B, JUNB, FBRS, MAPK8IP3, MIDN, ARHGAP4, SF1, RP11-958N24.1, IER2, RASGRP2, MEF2D, PKD1P1, KLF2, KLF6, BRD2, NOP53, CH507-42P11.8, TMEM259, RP11-1212A22.1, ARHGAP33,
LRCH4, UBALD1, ANAPC2, CLASRP, MYO18A, PER1, HNRNPL, MCL1, PIM3, CICP14, ZNF316, CIC, LENG8, DUSP1, HDAC10, PNPLA2, REXO1, TP53I13, CBX4, GRK2, MAFK, LIMD2, SRRM2, AKAP17A, PLEKHM2,
SBF1, PBXIP1, INPPL1, SUN2, MIB2, INTS1, USF2, FOSL2, BAHCC1, CCNL1, FMNL1, ARHGAP45, TNK2, BTG1, ARHGEF1, CHPF2, SPPL2B, UBALD2, DCAF15, CLCN7, CCDC88B, TRAF4, FZR1, KDM2A, MYADM,
IRS2, MLLT6, MYO9B, KLF16, LTB4R2, PARP10, ARHGEF18, TLE5, PTGER4, FBRSL1, RALGDS, ABHD17A, ZC3H12A, KMT2D, CSNK1G2, ACAP3, TTC7A, TNRC18, TUBGCP6, PHF1, NUMA1, MID1IP1, ATF3, GNA15, ZFP36,
IFFO2, SIPA1, MBD6, RELT, GRAMD4, MEGF6, KLF13, PPP1R12C, DGKD, GIGYF1, ACIN1, PPAN-P2RY11, NCOR2, VIM, MAPKAPK2, MKNK2, NPEPL1, CSNK1D, TRABD, PRR7, RGCC, SNRNP70, DGKZ, BTG2, KDM5C,
MXD4, RHPN1, SLC75A1, ATP2A3, MTA1, SPATA2L, ZNF628, LMF2, TRA2B, NEURL4, CHD3, TNFAIP3, MAN2C1, ZNF598, CRAMP1, DDX39B, RALY, RASAL3, RP11-488L18.4, ARHGEF2, ARL8A, ATXN7L3, RELA, CYBA, HLA-B,
SERTAD2, PRR12, PLXNB1, RHOB, PPP1R9B, ZMIZ2, ATXN2L, TEPSIN, FOS, ZDHHC8, RNF44, ZNF865, ZNF787, ACADVL, SBNO2, RHOT2, MAP7D1, PBX2, ABCA7, ARID5A, RIN3, TSC22D3, ZNF219, WASH5P, AKT1,
NDOR1, ULK1, RBM38, BCR, TBC1D9B, SRSF5, FSCN2, TELO2, MAN2B1, FURIN, GMIP, SELENOO, EWSR1, ARFGAP1, CDKN1B, FAM53B, CEP131, PKN1, LINGO3, GTPBP1, SUGP2, CLIP2, ETS2, HIP1R, CYTH1,
RP3-431A14.4, SLC38A10, SH2B1, ANXA1, EIF5, PFKL, DNAJB2, SFPQ, RAPGEF1, TRIB1, SF3A2, HNRNPA0, KLF4, RTP5, PCNX3, AKIRIN2, DNM2, KREMEN2, PREX1, CXCR4, AC093162.5, ATF4, CHMP4B, SYNGAP1, PTP4A1,
ELF4, TYK2, MARK2, TSC22D4, EFHD2, ATXN1L, DOT1L, OSBPL5, CAPN15, YBX3, ATG16L2, PKD1P5, SYVN1, KDM6B, PIEZO1, RARA, PLXND1, CCDC188, SPI1, RP5-966M1.6, DLG4, CARMIL2, DPP7, KB-1572G7.5, RAI1,
PPP1R15B, KIFC2, PLXNB2, KMT2B, RNF166, PPP6R1, ADGRE5, GTPBP6, GPSM1, ARHGDIA, PITPNM1, MEX3C, AP5Z1, LEMD2, KCNAB2, RTEL1-TNFRSF6B, RPL26, KHNYN, CDC42BPG, EMD, ARMC5, AMN, CIRBP, CTC-281F24.5, NOTCH1,
BCL3, DDX3X, UBC, MYH9, ACTR1B, DLST, CFD, NEU4, DUSP8, MAF1, TBC1D10C, CTD-2207O23.3, NBEAL2, SPNS2, SART1, HNRNPUL1, SSH3, DENND4B, PI4KA, PPP6R2, OGFR, SYTL1, FPGS, ARRDC1, ICOSLG
